SIN3A_HepG2_hg19_2 (part 4 of 4)
Homo sapiens, Harmonizome dataset ENCODE Transcription Factor Binding Site Profiles

Set type: transcription factor binding site profile
Association: gene-transcription factor binding site profile associations by binding of transcription factor near transcription start site of gene in cell line
Measurement: transcription factor DNA-binding by ChIP-seq

Genes, continued:
SLC2A2, SLC2A3, SLC2A4, SLC2A4RG, SLC2A8, SLC30A1, SLC30A5, SLC30A6, SLC30A7, SLC30A9, SLC31A1, SLC33A1, SLC33A2, SLC35A1, SLC35A2, SLC35A3, SLC35A5, SLC35B1, SLC35B2, SLC35B3, SLC35B4, SLC35C1, SLC35D1, SLC35D2, SLC35D4,
SLC35E1, SLC35E2A, SLC35E2B, SLC35E3, SLC35F2, SLC35F5, SLC35F6, SLC35G2, SLC35G6, SLC35H1, SLC36A1, SLC37A2, SLC37A3, SLC37A4, SLC38A1, SLC38A10, SLC38A12, SLC38A2, SLC38A3, SLC38A6, SLC38A7, SLC38A9, SLC39A1, SLC39A10, SLC39A11,
SLC39A13, SLC39A14, SLC39A3, SLC39A4, SLC39A6, SLC39A9, SLC3A2, SLC40A1, SLC43A1, SLC43A2, SLC44A1, SLC44A3, SLC45A3, SLC47A1, SLC48A1, SLC49A4, SLC4A11, SLC4A1AP, SLC4A2, SLC50A1, SLC51A, SLC52A2, SLC5A3, SLC5A6, SLC5A9,
SLC60A2, SLC61A1, SLC66A1, SLC66A2, SLC66A3, SLC67A1-AS, SLC67A2, SLC68A1, SLC6A6, SLC6A8, SLC6A9, SLC71A1, SLC71A2, SLC71A3P, SLC75A1, SLC7A1, SLC7A11, SLC7A2, SLC7A5, SLC7A5P1, SLC7A5P2, SLC7A6, SLC7A6OS, SLC7A7, SLC8A2,
SLC9A1, SLC9A3-OT1, SLC9A5, SLC9A8, SLC9B1, SLC9B2, SLC9D1, SLCO4A1, SLF1, SLF2, SLIRP, SLIRP-OT1, SLMAP, SLTM, SLU7, SLX1A, SLX1A-SULT1A3, SLX1B, SLX1B-SULT1A4, SLX4, SLX4IP, SLX9, SMA4, SMAD2, SMAD3,
SMAD4, SMAD5, SMAD5-AS1, SMAD6, SMAD7, SMAGP, SMAP1, SMAP2, SMARCA2, SMARCA4, SMARCA5, SMARCAD1, SMARCAL1, SMARCB1, SMARCC1, SMARCC2, SMARCD1, SMARCD2, SMARCE1, SMC1A, SMC1B, SMC2, SMC3, SMC4, SMC5,
SMC6, SMCHD1, SMCR8, SMDT1, SMG1, SMG5, SMG6, SMG7, SMG7-AS1, SMG8, SMG9, SMIM12, SMIM13, SMIM14, SMIM15, SMIM19, SMIM20, SMIM26, SMIM29, SMIM3, SMIM5, SMIM7, SMIM8, SMN1, SMN2,
SMNDC1, SMO, SMOC1, SMOX, SMPD1, SMPD2, SMPD3, SMPD4, SMPDL3A, SMS, SMTN, SMU1, SMUG1, SMURF1, SMURF2, SMYD2, SMYD4, SMYD5, SNAI1, SNAP23, SNAP25, SNAP29, SNAP47, SNAPC1, SNAPC2,
SNAPC3, SNAPC4, SNAPC5, SNAPIN, SNAR-A1, SNAR-A10, SNAR-A11, SNAR-A12, SNAR-A13, SNAR-A14, SNAR-A2, SNAR-A3, SNAR-A4, SNAR-A5, SNAR-A6, SNAR-A7, SNAR-A8, SNAR-A9, SNAR-B1, SNAR-B2, SNAR-C1, SNAR-C2, SNAR-C3, SNAR-C4, SNAR-C5,
SNAR-D, SNAR-E, SND1, SNF8, SNHG1, SNHG10, SNHG11, SNHG12, SNHG20, SNHG29, SNHG3, SNHG32, SNHG4, SNHG5, SNHG6, SNHG7, SNHG8, SNHG9, SNIP1, SNN, SNORA13, SNORA14B, SNORA16A, SNORA17A, SNORA17B,
SNORA21, SNORA24, SNORA26, SNORA3A, SNORA3B, SNORA41, SNORA44, SNORA48, SNORA50C, SNORA52, SNORA57, SNORA6, SNORA61, SNORA64, SNORA67, SNORA70, SNORA71D, SNORA71E, SNORA78, SNORA7A, SNORA80B, SNORA84, SNORD101, SNORD104, SNORD105,
SNORD110, SNORD12, SNORD12B, SNORD12C, SNORD15A, SNORD16, SNORD18A, SNORD1C, SNORD2, SNORD24, SNORD25, SNORD26, SNORD27, SNORD28, SNORD32A, SNORD33, SNORD34, SNORD35A, SNORD35B, SNORD36B, SNORD37, SNORD42B, SNORD43, SNORD44, SNORD45A,
SNORD45C, SNORD46, SNORD48, SNORD49A, SNORD49B, SNORD50A, SNORD50B, SNORD51, SNORD54, SNORD55, SNORD58A, SNORD58B, SNORD59A, SNORD60, SNORD61, SNORD68, SNORD74, SNORD75, SNORD76, SNORD77, SNORD93, SNRK, SNRNP200, SNRNP25, SNRNP27,
SNRNP40, SNRNP48, SNRNP70, SNRPA, SNRPA1, SNRPB, SNRPB2, SNRPC, SNRPD1, SNRPD2, SNRPD3, SNRPE, SNRPF, SNRPG, SNTA1, SNTB1, SNTB2, SNU13, SNUPN, SNURF, SNW1, SNX1, SNX10, SNX11, SNX13,
SNX14, SNX15, SNX16, SNX17, SNX18, SNX2, SNX21, SNX22, SNX24, SNX25, SNX27, SNX29, SNX3, SNX30, SNX33, SNX4, SNX5, SNX6, SNX8, SNX9, SOAT1, SOBP, SOCS1, SOCS3, SOCS4,
SOCS5, SOCS7, SOD1, SOD2, SON, SORBS1, SORD, SORL1, SORT1, SOS1, SOS2, SOWAHC, SOX12, SOX13, SOX18, SOX8, SOX9, SP100, SP110, SP140L, SP2, SP3, SP4, SP5, SPA17,
SPACA5, SPACA9, SPAG1, SPAG16, SPAG4, SPAG5, SPAG5-AS1, SPAG7, SPAG8, SPAG9, SPAST, SPATA13, SPATA17, SPATA18, SPATA2, SPATA20, SPATA24, SPATA2L, SPATA33, SPATA4, SPATA6, SPATA6L, SPATA7, SPATC1L, SPATS2,
SPATS2L, SPC24, SPC25, SPCS1, SPCS2, SPCS3, SPDL1, SPDYE2, SPDYE2B, SPDYE6, SPDYE8, SPECC1L, SPEF1, SPEF2, SPEN, SPEN-AS1, SPG11, SPG21, SPG7, SPHK1, SPHK2, SPICE1, SPIN3, SPINDOC, SPIRE1,
SPIRE2, SPMIP4, SPNS1, SPOPL, SPOUT1, SPPL2A, SPPL2B, SPPL3, SPR, SPRED1, SPRED2, SPRING1, SPRTN, SPRY1, SPRY2, SPRY4, SPRYD3, SPRYD4, SPRYD7, SPSB2, SPSB3, SPTAN1, SPTBN1, SPTBN2, SPTBN4,
SPTLC1, SPTLC2, SPTSSA, SPTY2D1, SQLE, SQSTM1, SRA1, SRBD1, SRC, SRCAP, SRD5A1, SRD5A3, SREBF1, SREBF2, SREK1, SREK1IP1, SRF, SRFBP1, SRGAP1, SRGAP2B, SRM, SRP14, SRP19, SRP54, SRP68,
SRP72, SRP9, SRPK1, SRPK2, SRPRA, SRR, SRRD, SRRM1, SRRM2, SRRM3, SRRT, SRSF1, SRSF10, SRSF11, SRSF2, SRSF3, SRSF4, SRSF5, SRSF6, SRSF7, SRSF8, SRSF9, SRXN1, SS18, SS18L1,
SS18L2, SSB, SSBP1, SSBP2, SSBP3, SSBP4, SSC4D, SSH1, SSH2, SSH3, SSNA1, SSR1, SSR2, SSR3, SSR4, SSR4P1, SSRP1, SST, SSU72, SSX2IP, ST13, ST20, ST20-AS1, ST20-MTHFS, ST3GAL1,
ST3GAL2, ST3GAL3, ST3GAL4, ST3GAL5, ST3GAL6, ST6GAL1, ST6GALNAC4, ST6GALNAC6, ST7L, STAG1, STAG2, STAG3L1, STAG3L2, STAG3L3, STAG3L4, STAM, STAM2, STAMBP, STAP2, STARD13, STARD3, STARD3NL, STARD4, STARD7, STARD9,
STAT1, STAT2, STAT3, STAT5B, STAT6, STAU1, STAU2, STBD1, STC2, STEAP1, STEAP1B, STEEP1, STIL, STIM1, STIM2, STIMATE, STIMATE-MUSTN1, STIP1, STK10, STK11, STK11IP, STK16, STK17A, STK17B, STK24,
STK25, STK3, STK32C, STK35, STK36, STK38, STK38L, STK39, STK4, STK40, STKLD1, STMN1, STMN3, STMP1, STN1, STOM, STOML1, STOML2, STOX1, STPG1, STRA13, STRADA, STRADB, STRAP, STRBP,
STRIP1, STRIP2, STRN, STRN3, STT3A, STT3B, STUB1, STX10, STX12, STX16, STX16-NPEPL1, STX17, STX18, STX2, STX4, STX5, STX6, STX7, STX8, STXBP2, STXBP3, STXBP4, STXBP5, STYX, STYXL1,
SUB1, SUCLA2, SUCLG1, SUCO, SUDS3, SUFU, SUGCT, SUGP1, SUGP2, SUGT1, SULT1A1, SULT1A2, SULT1A3, SULT1A4, SULT1C4, SULT2A1, SUMF1, SUMF2, SUMO1, SUMO1P3, SUMO2, SUN1, SUN2, SUOX, SUPT16H,
SUPT20H, SUPT3H, SUPT4H1, SUPT5H, SUPT6H, SUPT7L, SUPV3L1, SURF1, SURF2, SURF4, SURF6, SUSD1, SUSD6, SUV39H1, SUV39H2, SUZ12, SUZ12P1, SVBP, SVIP, SVOP, SWAP70, SWI5, SWSAP1, SWT1, SYAP1,
SYCE3, SYDE2, SYF2, SYMPK, SYN1, SYNCRIP, SYNE4, SYNGAP1, SYNGR2, SYNGR3, SYNJ1, SYNJ2, SYNJ2BP, SYNJ2BP-COX16, SYNRG, SYP, SYPL1, SYS1, SYS1-DBNDD2, SYT5, SYTL1, SYVN1, SZRD1, SZT2, TAB1,
TAB2, TAB3, TACC3, TACO1, TADA1, TADA2A, TADA2B, TADA3, TAF1, TAF10, TAF11, TAF12, TAF13, TAF15, TAF1A, TAF1B, TAF1C, TAF1D, TAF2, TAF3, TAF4, TAF5, TAF5L, TAF6, TAF6L,
TAF8, TAF9, TAF9B, TALDO1, TAMM41, TANGO2, TANGO6, TAOK1, TAOK2, TAOK3, TAPT1, TARBP2, TARDBP, TARS1, TARS2, TARS3, TAS1R1, TASOR2, TASP1, TATDN1, TATDN2, TATDN3, TAX1BP1, TAX1BP3, TBC1D10A,
TBC1D10B, TBC1D12, TBC1D13, TBC1D14, TBC1D15, TBC1D16, TBC1D17, TBC1D19, TBC1D2, TBC1D20, TBC1D22A, TBC1D23, TBC1D24, TBC1D25, TBC1D3, TBC1D31, TBC1D32, TBC1D3B, TBC1D3C, TBC1D3F, TBC1D3H, TBC1D3P1-DHX40P1, TBC1D3P2, TBC1D4, TBC1D5,
TBC1D7, TBC1D8, TBC1D8B, TBC1D9, TBC1D9B, TBCA, TBCB, TBCC, TBCCD1, TBCD, TBCE, TBCEL, TBCK, TBK1, TBL1X, TBL2, TBL3, TBP, TBPL1, TBX2, TBX3, TBX6, TBXAS1, TCAF1, TCAF2,
TCAIM, TCEA1, TCEA3, TCEANC2, TCF12, TCF25, TCF3, TCF7L2, TCFL5, TCHP, TCIM, TCIRG1, TCN2, TCOF1, TCP1, TCP10L3, TCP11L1, TCP11L2, TCTA, TCTN1, TCTN2, TCTN3, TDG, TDP1, TDP2,
TDRD3, TDRD7, TDRKH, TDRP, TEAD1, TEAD2, TEAD3, TEAD4, TECPR1, TECPR2, TECR, TEDC1, TEDC2, TEFM, TEKT1, TEKT4P2, TELO2, TEN1, TEN1-CDK3, TENT2, TENT4A, TENT4B, TENT5A, TENT5B, TEP1,
TEPSIN, TERC, TERF1, TERF2, TERF2IP, TERT, TESC, TESK1, TESK2, TET1, TEX10, TEX14, TEX2, TEX22, TEX261, TEX264, TEX9, TF, TFAM, TFAP4, TFB1M, TFB2M, TFCP2, TFDP1, TFDP2,
TFEB, TFIP11, TFPT, TFRC, TGDS, TGFA, TGFB1, TGFBR1, TGFBR2, TGFBRAP1, TGIF2, TGIF2-RAB5IF, TGOLN2, TGS1, THADA, THAP1, THAP10, THAP11, THAP12, THAP2, THAP4, THAP5, THAP6, THAP7, THAP7-AS1,
THAP8, THAP9, THBS1, THBS3, THEM4, THEM6, THG1L, THNSL1, THOC1, THOC3, THOC5, THOC6, THOP1, THPO, THRA, THRAP3, THRB, THSD1P1, THUMPD1, THUMPD2, THUMPD3, THYN1, TIA1, TIAL1, TICRR,
TIGAR, TIGD1, TIGD2, TIGD3, TIGD4, TIGD5, TIGD6, TIMCC, TIMELESS, TIMM10, TIMM10B, TIMM13, TIMM17A, TIMM17B, TIMM21, TIMM22, TIMM23, TIMM29, TIMM44, TIMM50, TIMM8A, TIMM8B, TIMM9, TIMMDC1, TIMP3,
TINF2, TIPARP, TIPARP-AS1, TIPE1, TIPIN, TIPRL, TIRAP, TJAP1, TJP1, TJP2, TK1, TK2, TKFC, TKT, TLCD1, TLCD2, TLCD3A, TLE1, TLE2, TLE3, TLE4, TLE6, TLK2, TLN1, TLNRD1,
TM2D1, TM2D2, TM2D3, TM4SF1, TM4SF5, TM7SF2, TM7SF3, TM9SF1, TM9SF2, TM9SF3, TM9SF4, TMA16, TMA7, TMBIM1, TMBIM4, TMBIM6, TMC7, TMC8, TMCC1, TMCO1, TMCO6, TMED1, TMED10, TMED2, TMED3,
TMED4, TMED5, TMED7, TMED7-TICAM2, TMED8, TMED9, TMEM101, TMEM102, TMEM106A, TMEM107, TMEM11, TMEM115, TMEM116, TMEM117, TMEM120A, TMEM120B, TMEM121, TMEM123, TMEM126A, TMEM126B, TMEM127, TMEM128, TMEM129, TMEM131, TMEM131L,
TMEM132A, TMEM134, TMEM135, TMEM138, TMEM140, TMEM141, TMEM145, TMEM147, TMEM14B, TMEM14C, TMEM150A, TMEM158, TMEM161B, TMEM165, TMEM167A, TMEM167B, TMEM169, TMEM170A, TMEM170B, TMEM175, TMEM177, TMEM179, TMEM179B, TMEM18, TMEM181,
TMEM183A, TMEM183BP, TMEM184A, TMEM184B, TMEM184C, TMEM186, TMEM190, TMEM191A, TMEM191B, TMEM191C, TMEM192, TMEM198, TMEM198B, TMEM201, TMEM203, TMEM205, TMEM208, TMEM209, TMEM214, TMEM216, TMEM219, TMEM222, TMEM223, TMEM230, TMEM231,
TMEM234, TMEM237, TMEM238, TMEM242, TMEM243, TMEM245, TMEM248, TMEM25, TMEM250, TMEM253, TMEM256, TMEM256-PLSCR3, TMEM258, TMEM260, TMEM263, TMEM267, TMEM33, TMEM37, TMEM38A, TMEM38B, TMEM39A, TMEM39B, TMEM41A, TMEM41B, TMEM43,
TMEM44, TMEM45A, TMEM50A, TMEM50B, TMEM51, TMEM51-AS1, TMEM52, TMEM53, TMEM59, TMEM60, TMEM62, TMEM63A, TMEM63B, TMEM64, TMEM67, TMEM68, TMEM69, TMEM70, TMEM72-AS1, TMEM79, TMEM86A, TMEM86B, TMEM87A, TMEM87B, TMEM94,
TMEM97, TMEM9B, TMF1, TMOD3, TMPO, TMPPE, TMSB10, TMT1A, TMTC2, TMTC3, TMTC4, TMUB1, TMUB2, TMX1, TMX2, TMX2-CTNND1, TMX3, TMX4, TNFAIP1, TNFAIP3, TNFAIP8, TNFRSF10A, TNFRSF10A-DT, TNFRSF10B, TNFRSF10D,
TNFRSF11A, TNFRSF12A, TNFRSF1A, TNFRSF21, TNFSF13, TNIP2, TNK1, TNKS, TNKS2, TNNC1, TNPO1, TNPO2, TNPO3, TNRC18, TNRC6A, TNRC6B, TNS3, TOB1, TOB2, TOB2P1, TOE1, TOGARAM1, TOLLIP, TOM1, TOM1L1,
TOM1L2, TOMM20, TOMM22, TOMM34, TOMM40, TOMM40L, TOMM5, TOMM6, TOMM7, TOMM70, TONSL, TOP1, TOP1MT, TOP2A, TOP2B, TOP3A, TOP3B, TOPBP1, TOPORS, TOR1A, TOR1AIP1, TOR1AIP2, TOR1B, TOR2A, TOR3A,
TOR4A, TOX3, TOX4, TP53, TP53BP1, TP53BP2, TP53I13, TP53I3, TP53INP1, TP53INP2, TP53RK, TP53TG1, TPCN1, TPCN2, TPD52, TPD52L2, TPGS1, TPGS2, TPH2, TPI1, TPI1P2, TPMT, TPP1, TPP2, TPR,
TPRA1, TPRG1L, TPRKB, TPRN, TPST1, TPT1, TPTE, TPTE2P1, TPTE2P6, TPTEP1, TPX2, TRA2A, TRA2B, TRABD, TRADD, TRAF2, TRAF3, TRAF3IP2-AS1, TRAF4, TRAF6, TRAF7, TRAFD1, TRAIP, TRAK2, TRAM1,
TRAM2, TRAP1, TRAPPC1, TRAPPC10, TRAPPC11, TRAPPC12, TRAPPC13, TRAPPC14, TRAPPC2, TRAPPC2B, TRAPPC2L, TRAPPC3, TRAPPC4, TRAPPC5, TRAPPC6A, TRAPPC6B, TRAPPC8, TRAPPC9, TRDMT1, TRIAP1, TRIB1, TRIB3, TRIM11, TRIM13, TRIM14,
TRIM15, TRIM16, TRIM23, TRIM24, TRIM25, TRIM28, TRIM32, TRIM33, TRIM35, TRIM37, TRIM4, TRIM41, TRIM46, TRIM47, TRIM52, TRIM56, TRIM65, TRIM67, TRIM7, TRIM71, TRIM73, TRIM74, TRIM8, TRIO, TRIP10,
TRIP11, TRIP12, TRIP13, TRIP4, TRIQK, TRIR, TRIT1, TRMO, TRMT1, TRMT10A, TRMT10B, TRMT10C, TRMT11, TRMT112, TRMT13, TRMT1L, TRMT2A, TRMT44, TRMT5, TRMT6, TRMT61A, TRMT61B, TRMU, TRNAU1AP, TRNP1,
TRNT1, TROAP, TRPC1, TRPC4AP, TRPM4, TRPM7, TRPT1, TRRAP, TRUB1, TRUB2, TSACC, TSC1, TSC2, TSC22D1, TSC22D2, TSC22D4, TSEN15, TSEN2, TSEN34, TSEN54, TSFM, TSG101, TSGA10, TSHZ1, TSKU,
TSLIG1, TSLIG2, TSLIG3A, TSLIG3B, TSLIG3C, TSN, TSNARE1, TSNAX, TSNAX-DISC1, TSNAXIP1, TSPAN14, TSPAN17, TSPAN3, TSPAN4, TSPAN9, TSPO2, TSPY1, TSPY2, TSPY3, TSPY4, TSPY8, TSPYL1, TSPYL2, TSPYL4, TSR1,
TSR3, TSSC4, TSSK6, TST, TSTD2, TTBK2, TTC1, TTC12, TTC13, TTC14, TTC16, TTC17, TTC19, TTC21A, TTC21B, TTC23, TTC23L, TTC27, TTC28, TTC28-AS1, TTC3, TTC31, TTC32, TTC38, TTC39B,
TTC4, TTC41P, TTC5, TTC7A, TTC8, TTC9C, TTF1, TTF2, TTI1, TTI2, TTK, TTLL1, TTLL11, TTLL12, TTLL13, TTLL4, TTLL5, TTLL6, TTPAL, TTTY20, TUBA1B, TUBA1C, TUBA4A, TUBA4B, TUBB2A,
TUBB3, TUBB4B, TUBBP5, TUBD1, TUBE1, TUBG1, TUBG2, TUBGCP3, TUBGCP4, TUBGCP5, TUBGCP6, TUFM, TUFT1, TUG1, TULP2, TULP3, TUSC2, TUT1, TUT4, TUT7, TVP23B, TVP23C, TVP23C-CDRT4, TWF1, TWF2,
TWNK, TWSG1, TXLNA, TXLNG, TXLNGY, TXN, TXN2, TXNDC11, TXNDC12, TXNDC15, TXNDC16, TXNDC17, TXNDC5, TXNDC9, TXNIP, TXNL1, TXNL4A, TXNL4B, TXNRD2, TXNRD3, TYK2, TYMP, TYMS, TYMSOS, TYSND1,
TYW1, TYW1B, TYW3, TYW5, U2AF1, U2AF1L4, U2AF2, U2SURP, UACA, UAP1, UBA2, UBA52, UBA6, UBAC1, UBAC2, UBAC2-AS1, UBALD1, UBALD2, UBAP2, UBAP2L, UBB, UBC, UBE2A, UBE2B, UBE2C,
UBE2D1, UBE2D2, UBE2D3, UBE2D4, UBE2E1, UBE2F, UBE2F-SCLY, UBE2G1, UBE2G2, UBE2H, UBE2I, UBE2J1, UBE2J2, UBE2K, UBE2L3, UBE2M, UBE2N, UBE2O, UBE2Q1, UBE2Q2, UBE2Q2P1, UBE2Q2P2, UBE2R2, UBE2S, UBE2T,
UBE2V1, UBE2V2, UBE2W, UBE2Z, UBE3B, UBE3C, UBE3D, UBE4A, UBE4B, UBFD1, UBIAD1, UBL3, UBL5, UBL7, UBLCP1, UBN1, UBN2, UBOX5, UBP1, UBQLN1, UBQLN4, UBR1, UBR2, UBR3, UBR4,
UBR5, UBR7, UBTD1, UBTD2, UBTF, UBXN1, UBXN10, UBXN2A, UBXN2B, UBXN4, UBXN6, UBXN7, UBXN8, UCHL3, UCHL5, UCK2, UCKL1, UCP2, UEVLD, UFC1, UFD1, UFL1, UFM1, UFSP1, UFSP2,
UGCG, UGDH, UGGT1, UGGT2, UGP2, UGT2A3, UHMK1, UHRF1, UHRF2, UIMC1, ULK1, ULK3, ULK4, ULK4P1, ULK4P2, ULK4P3, UMPS, UNC119, UNC119B, UNC13A, UNC13B, UNC45A, UNC50, UNC5CL, UNC79,
UNC80, UNC93B1, UNG, UNK, UNKL, UPF1, UPF2, UPF3A, UPF3B, UPK3B, UPP1, UQCC1, UQCC2, UQCC3, UQCC4, UQCC5, UQCC6, UQCR10, UQCR11, UQCRB, UQCRC1, UQCRC2, UQCRH, UQCRQ, URB1,
URB1-DT, URB2, URGCP, URGCP-MRPS24, URM1, UROD, UROS, USB1, USE1, USF1, USF2, USF3, USO1, USP1, USP10, USP11, USP12, USP13, USP14, USP15, USP16, USP18, USP19, USP2, USP20,
USP21, USP22, USP24, USP25, USP27X, USP28, USP3, USP30, USP31, USP32, USP33, USP34, USP35, USP36, USP37, USP38, USP39, USP4, USP40, USP42, USP45, USP47, USP48, USP49, USP5,
USP53, USP6NL, USP7, USP8, USP9X, USPL1, UTP14A, UTP15, UTP18, UTP20, UTP23, UTP25, UTP3, UTP4, UTP6, UTS2B, UVRAG, UVSSA, UXS1, UXT, VAC14, VAMP1, VAMP2, VAMP3, VAMP4,
VAMP5, VAMP8, VAPA, VAPB, VASN, VASP, VAT1, VAV2, VAX2, VCF1, VCF2, VCL, VCP, VCPIP1, VCPKMT, VDAC1, VDAC2, VDAC3, VEGFA, VEGFB, VEZF1, VEZT, VGF, VGLL4, VHL,
VIL1, VIPAS39, VIRMA, VKORC1, VKORC1L1, VMA12, VMA21, VMA22, VMAC, VMP1, VOPP1, VPS11, VPS13A, VPS13B, VPS13C, VPS13D, VPS16, VPS18, VPS25, VPS26A, VPS26B, VPS26C, VPS28, VPS29, VPS33A,
VPS33B, VPS35, VPS37A, VPS37C, VPS37D, VPS39, VPS41, VPS45, VPS4A, VPS4B, VPS50, VPS53, VPS54, VPS72, VPS8, VPS9D1, VRK1, VRK2, VRK3, VSIG10, VSNL1, VSTM2L, VSX1, VTA1, VTI1A,
VTI1B, VTRNA1-1, VTRNA1-2, VTRNA1-3, VWA1, VWA8, VWCE, WAC, WAPL, WARS1, WARS2, WASF1, WASF2, WASH2P, WASH3P, WASH5P, WASH7P, WASHC1, WASHC2A, WASHC2C, WASHC4, WASHC5, WASL, WBP1, WBP11,
WBP1L, WBP2, WBP4, WDCP, WDFY1, WDFY2, WDHD1, WDPCP, WDR1, WDR11, WDR12, WDR13, WDR18, WDR19, WDR20, WDR24, WDR25, WDR26, WDR27, WDR3, WDR31, WDR33, WDR35, WDR36, WDR37,
WDR4, WDR43, WDR45, WDR45B, WDR47, WDR48, WDR5, WDR53, WDR54, WDR55, WDR59, WDR5B, WDR6, WDR62, WDR7, WDR70, WDR73, WDR74, WDR75, WDR76, WDR77, WDR81, WDR82, WDR83, WDR83OS,
WDR87, WDR89, WDR90, WDR91, WDR93, WDSUB1, WDTC1, WEE1, WFDC3, WFIKKN1, WFS1, WHAMM, WHAMMP2, WHAMMP3, WHRN, WIPF2, WIPI1, WIPI2, WNK1, WNK2, WNK4, WNT2B, WNT9B, WRAP53, WRAP73,
WRN, WRNIP1, WSB1, WTAP, WTIP, WWC2, WWC2-AS2, WWOX, WWP1, WWP2, WWTR1-AS1, XAB2, XBP1, XKR7, XKR9, XPA, XPC, XPNPEP1, XPNPEP3, XPO1, XPO4, XPO5, XPO6, XPO7, XPOT,
XRCC1, XRCC2, XRCC3, XRCC4, XRCC5, XRCC6, XRN1, XRN2, XRRA1, XTBD1, XXYLT1, XYLB, XYLT2, YAE1, YAF2, YAP1, YARS1, YARS2, YBEY, YBX1, YBX2, YBX3, YDJC, YEATS2, YEATS4,
YES1, YIF1A, YIPF1, YIPF2, YIPF3, YIPF4, YIPF5, YIPF6, YJU2, YJU2B, YKT6, YLPM1, YME1L1, YOD1, YPEL1, YPEL2, YPEL3, YPEL5, YRDC, YTHDC1, YTHDC2, YTHDF1, YTHDF2, YTHDF3, YWHAB,
YWHAE, YWHAG, YWHAH, YWHAH-AS1, YWHAQ, YWHAZ, YY1, YY1AP1, ZBBX, ZBED11, ZBED4, ZBED5, ZBED6, ZBED8L, ZBTB1, ZBTB10, ZBTB11, ZBTB14, ZBTB17, ZBTB2, ZBTB20, ZBTB24, ZBTB25, ZBTB26, ZBTB3,
ZBTB35, ZBTB37, ZBTB4, ZBTB40, ZBTB41, ZBTB42, ZBTB43, ZBTB45, ZBTB47, ZBTB48, ZBTB49, ZBTB5, ZBTB6, ZBTB7A, ZBTB7B, ZC2HC1A, ZC2HC1C, ZC3H10, ZC3H11A, ZC3H12A, ZC3H12D, ZC3H13, ZC3H14, ZC3H15, ZC3H18,
ZC3H3, ZC3H4, ZC3H6, ZC3H7A, ZC3H7B, ZC3H8, ZC3HAV1, ZC3HAV1L, ZC3HC1, ZCCHC10, ZCCHC14, ZCCHC17, ZCCHC2, ZCCHC3, ZCCHC4, ZCCHC7, ZCCHC8, ZCCHC9, ZCRB1, ZCWPW1, ZDHHC1, ZDHHC11, ZDHHC12, ZDHHC14, ZDHHC16,
ZDHHC17, ZDHHC18, ZDHHC2, ZDHHC20, ZDHHC24, ZDHHC3, ZDHHC4, ZDHHC5, ZDHHC6, ZDHHC7, ZDHHC9, ZEB1, ZEB1-AS1, ZER1, ZFAND1, ZFAND2A, ZFAND2B, ZFAND3, ZFAND5, ZFAND6, ZFAS1, ZFAT, ZFC3H1, ZFHX2, ZFP1,
ZFP14, ZFP2, ZFP30, ZFP36, ZFP36L1, ZFP36L2, ZFP41, ZFP62, ZFP64, ZFP69, ZFP69B, ZFP90, ZFP91, ZFP91-CNTF, ZFPL1, ZFPM1, ZFR, ZFTA, ZFTRAF1, ZFYVE1, ZFYVE16, ZFYVE19, ZFYVE21, ZFYVE26, ZFYVE27,
ZFYVE28, ZFYVE9, ZGPAT, ZGRF1, ZHX1, ZHX1-C8orf76, ZHX2, ZIM2, ZKSCAN1, ZKSCAN2, ZKSCAN3, ZKSCAN4, ZKSCAN5, ZKSCAN8, ZMAT2, ZMAT3, ZMAT5, ZMIZ1, ZMPSTE24, ZMYM2, ZMYM5, ZMYM6, ZMYND12, ZMYND15, ZMYND19,
ZMYND8, ZNF10, ZNF100, ZNF101, ZNF107, ZNF112, ZNF114, ZNF12, ZNF121, ZNF124, ZNF133, ZNF134, ZNF136, ZNF138, ZNF14, ZNF140, ZNF142, ZNF143, ZNF146, ZNF148, ZNF155, ZNF16, ZNF160, ZNF165, ZNF169,
ZNF174, ZNF18, ZNF180, ZNF181, ZNF182, ZNF184, ZNF189, ZNF195, ZNF2, ZNF20, ZNF200, ZNF202, ZNF205, ZNF207, ZNF211, ZNF213, ZNF214, ZNF219, ZNF222, ZNF223, ZNF224, ZNF225, ZNF226, ZNF23, ZNF230,
ZNF234, ZNF235, ZNF24, ZNF248, ZNF25, ZNF250, ZNF251, ZNF252P, ZNF252P-AS1, ZNF253, ZNF256, ZNF257, ZNF26, ZNF260, ZNF263, ZNF264, ZNF266, ZNF267, ZNF268, ZNF271P, ZNF273, ZNF274, ZNF276, ZNF277, ZNF28,
ZNF280B, ZNF282, ZNF283, ZNF284, ZNF286A, ZNF286B, ZNF292, ZNF296, ZNF3, ZNF30, ZNF300, ZNF317, ZNF318, ZNF319, ZNF320, ZNF321P, ZNF322, ZNF324, ZNF324B, ZNF326, ZNF329, ZNF331, ZNF333, ZNF335, ZNF337,
ZNF33A, ZNF33B, ZNF34, ZNF341, ZNF343, ZNF345, ZNF346, ZNF350, ZNF354A, ZNF354B, ZNF362, ZNF367, ZNF37A, ZNF37BP, ZNF382, ZNF384, ZNF394, ZNF395, ZNF396, ZNF397, ZNF398, ZNF408, ZNF410, ZNF414, ZNF416,
ZNF417, ZNF419, ZNF420, ZNF425, ZNF426, ZNF428, ZNF429, ZNF43, ZNF430, ZNF431, ZNF432, ZNF436, ZNF436-AS1, ZNF44, ZNF440, ZNF441, ZNF442, ZNF443, ZNF444, ZNF445, ZNF446, ZNF449, ZNF45, ZNF451, ZNF460,
ZNF461, ZNF468, ZNF473, ZNF48, ZNF480, ZNF486, ZNF487, ZNF490, ZNF491, ZNF492, ZNF496, ZNF497, ZNF500, ZNF501, ZNF503, ZNF503-AS2, ZNF506, ZNF507, ZNF512, ZNF512B, ZNF516, ZNF517, ZNF518A, ZNF519, ZNF524,
ZNF525, ZNF526, ZNF527, ZNF528, ZNF529, ZNF530, ZNF543, ZNF544, ZNF546, ZNF547, ZNF548, ZNF549, ZNF551, ZNF552, ZNF554, ZNF555, ZNF556, ZNF557, ZNF561, ZNF562, ZNF563, ZNF564, ZNF565, ZNF566, ZNF567,
ZNF569, ZNF57, ZNF570, ZNF571, ZNF572, ZNF573, ZNF576, ZNF579, ZNF580, ZNF581, ZNF583, ZNF584, ZNF585A, ZNF587, ZNF592, ZNF593, ZNF594, ZNF596, ZNF597, ZNF598, ZNF599, ZNF600, ZNF606, ZNF607, ZNF610,
ZNF611, ZNF613, ZNF614, ZNF615, ZNF616, ZNF619, ZNF620, ZNF621, ZNF622, ZNF623, ZNF624, ZNF625, ZNF625-ZNF20, ZNF627, ZNF629, ZNF639, ZNF641, ZNF646, ZNF649, ZNF652, ZNF653, ZNF655, ZNF658, ZNF664, ZNF664-FAM101A, ZNF668,
ZNF669, ZNF672, ZNF674, ZNF675, ZNF678, ZNF680, ZNF682, ZNF684, ZNF687, ZNF688, ZNF689, ZNF69, ZNF691, ZNF692, ZNF695, ZNF696, ZNF697, ZNF7, ZNF70, ZNF700, ZNF701, ZNF703, ZNF704, ZNF706, ZNF707,
ZNF708, ZNF709, ZNF710, ZNF714, ZNF717, ZNF721, ZNF724, ZNF737, ZNF738, ZNF740, ZNF746, ZNF747, ZNF749, ZNF76, ZNF761, ZNF764, ZNF765, ZNF766, ZNF767P, ZNF768, ZNF77, ZNF770, ZNF771, ZNF772, ZNF773,
ZNF775, ZNF776, ZNF778, ZNF780A, ZNF781, ZNF782, ZNF783, ZNF784, ZNF786, ZNF787, ZNF789, ZNF79, ZNF790, ZNF791, ZNF792, ZNF799, ZNF8, ZNF800, ZNF805, ZNF808, ZNF813, ZNF815P, ZNF816, ZNF816-ZNF321P, ZNF821,
ZNF823, ZNF827, ZNF83, ZNF837, ZNF84, ZNF841, ZNF844, ZNF845, ZNF846, ZNF85, ZNF850, ZNF853, ZNF860, ZNF862, ZNF878, ZNF90, ZNF91, ZNF92, ZNF93, ZNFX1, ZNG1A, ZNG1B, ZNG1C, ZNG1E, ZNG1F,
ZNHIT1, ZNHIT2, ZNHIT3, ZNHIT6, ZNRD2, ZNRF1, ZNRF2, ZNRF2P1, ZNRF2P2, ZNRF3, ZPR1, ZRANB2, ZRANB3, ZSCAN12, ZSCAN16, ZSCAN2, ZSCAN21, ZSCAN22, ZSCAN25, ZSCAN26, ZSCAN29, ZSCAN30, ZSCAN31, ZSCAN32, ZSCAN9,
ZSWIM1, ZSWIM3, ZSWIM4, ZSWIM5, ZSWIM6, ZSWIM7, ZSWIM8, ZUP1, ZWILCH, ZWINT, ZXDA, ZXDB, ZXDC, ZYX, ZZEF1, ZZZ3
